zinc ion import into organelle
Mus musculus, Gene Ontology annotations

The directed import of zinc(2+) from the cytosol, across an organelle membrane, into the organelle.

Identifier: GO:0062111
Parent terms: is a zinc ion transmembrane transport
Child terms with annotated genes: zinc ion import into synaptic vesicle (4); zinc ion import into secretory vesicle (1); zinc ion import into lysosome (4); zinc ion import into mitochondrion (1); zinc ion import into Golgi lumen (3)
Aspect: biological process
Evidence codes: IEA electronic annotation; ISO sequence orthology; ISS sequence or structural similarity

Genes annotated directly (1):
- Slc30a2 (solute carrier family 30 (zinc transporter), member 2): involved in, IEA; ISO

Genes annotated directly: involved in, ISS; IEA; ISO (4):
Slc30a1, Slc30a10, Slc30a5, Slc30a8

Further genes annotated to more specific terms (8):
- Slc30a3 (solute carrier family 30 (zinc transporter), member 3)
- Slc30a4 (solute carrier family 30 (zinc transporter), member 4)
- Ap3b1 (adaptor-related protein complex 3, beta 1 subunit)
- Ap3b2 (adaptor-related protein complex 3, beta 2 subunit)
- Slc30a7 (solute carrier family 30 (zinc transporter), member 7)
- Ap3d1 (adaptor-related protein complex 3, delta 1 subunit)
- Tmem163 (transmembrane protein 163)
- Slc30a6 (solute carrier family 30 (zinc transporter), member 6)
